Brown-Vialetto-Van Laere syndrome
Drosophila melanogaster, Alliance of Genome Resources disease annotations

A syndrome that is characterized by sensorineural hearing loss and a variety of cranial nerve palsies, usually involving the motor components of the seventh and ninth to twelfth cranial nerves.

Identifier: DOID:0050694
Synonyms: pontobulbar palsy and neurosensory deafness; pontobulbar palsy with deafness; progressive bulbar palsy with sensorineural deafness
Parent terms: is a sensorineural hearing loss; is a syndrome; is a progressive bulbar palsy
Child terms with annotated genes: Brown-Vialetto-Van Laere syndrome 1 (1); Brown-Vialetto-Van Laere syndrome 2 (1)

Associated genes (1):
- Rift (Riboflavin transporter): implicated, CEA (P{GD576}unspecified) PMID:29053833
